# oxidoreductase activity

Organism: Xenopus tropicalis
Source: Gene Ontology annotations
Aspect: molecular function
Further genes annotated only to more specific terms: 537
Evidence codes: IBA biological aspect of ancestor; IEA electronic annotation; ISS sequence or structural similarity

Catalysis of an oxidation-reduction (redox) reaction, a reversible chemical reaction in which the oxidation state of an atom or atoms within a molecule is altered. One substrate acts as a hydrogen or electron donor and becomes oxidized, while the other acts as hydrogen or electron acceptor and becomes reduced.

Genes annotated directly (1):
- adi1 (acireductone dioxygenase 1): enables, IEA; ISS

Genes annotated directly: enables, IEA (174):
acox1, acox2, adh1, adh1a, adh1b, adh1c, adh4, adh5, adh6, adh7, adhfe1, adi1l, aifm1, aifm2, aifm3, akr1a1, akr1b1, akr1c1, akr1c2, akr1c3, akr1c4, akr1c8, akr1d1, aldh16a1, aldh18a1,
aldh1a1, aldh1a2, aldh1a3, aldh1b1, aldh1l1, aldh1l2, aldh2, aldh3a2, aldh3b1, aldh3b4, aldh4a1, aldh5a1, aldh6a1, aldh7a1, aldh8a1, aldh9a1, aox1, aox2, aox3, aspdh, bbox1, cryl1, cryz, cryzl1, cyb561,
cyb5r1, cyb5r2, cyb5r3, cyb5r4, cybb, cybrd1, dct, dld, dpyd, duox1, duox2, ehhadh, etfdh, f5, fads1, fads2, fads6, fasn, fdxr, gfus, glud1, gmpr, gmpr2, gsr, gstk1,
hadh, hadha, hao1, hao2, hephl1, hibadh, il4i1, impdh1, impdh2, iyd, kdm1a, kdm4b, ldha, ldhb, LOC100486242, LOC100486839, LOC100487777, LOC100488099, LOC100490887, LOC100492641, LOC100494522, LOC100495198, LOC100496394, LOC100498581, LOC101732576,
LOC101732591, LOC101732828, LOC101733882, LOC101733893, LOC105945774, LOC105947186, LOC105947220, LOC116406435, LOC116409681, LOC116410309, LOC734139, maoa, maob, mdh1, mdh2, mecr, mt-co2, mt-cyb, mtrr, ndufs1, ndufv2, nnt, nos1, nos2, nos3,
nox1, nox4, nox5, oxnad1, paox, pipox, por, ppox, prdx1, prdx2, prdx3, prdx4, prdx5, prdx6, ptgr1, ptgr1.2, ptgr1.3, ptgr1.4, ptgr3, pycr1, pyroxd1, pyroxd2, rnls, rrm2, rrm2.2,
rrm2b, rtn4ip1, sdha, sdhb, smox, sord, sqor, suox, tmlhe, tp53i3, txnrd1, txnrd2, txnrd3, tyr, tyrp1, uevld, vat1, vat1l, XB5731323, XB5760632, XB5816429, XB5895996, XB5994047, xdh

Genes annotated directly: enables, IEA; IBA (7):
- cp (ceruloplasmin (ferroxidase))
- cygb (cytoglobin)
- gby (globin Y)
- kdm1b (lysine (K)-specific demethylase 1B)
- LOC100488563 (all-trans-retinol 13,14-reductase)
- ndor1 (NADPH dependent diflavin oxidoreductase 1)
- XB5992703 (uncharacterized XB5992703)

Genes annotated directly: enables, IBA (31):
rasl11a, LOC100497142, bdh1b, zfp91, LOC100498221, rdh7.2, heatr4, gfod3, hsd17b12, peds1, LOC100498066, LOC100124812, LOC100497276, rdh16, uqcrfs1, rdh14, selenom, XB1000829, hsd17b3, rdh7, hsd17b6, cyb561d1, epn1, hsd11b1l, MGC147117,
dhrs13, selenof, rdh16.3, rdh16.2, XB5863530, hsd11b1l.2

Identifier: GO:0016491
Synonyms: redox activity
Parent terms: is a catalytic activity
Child terms with annotated genes: monooxygenase activity (197); steroid dehydrogenase activity (34); oxidoreductase activity, acting on CH-OH group of donors (134); oxidoreductase activity, acting on the CH-CH group of donors (56); oxidoreductase activity, acting on the CH-NH2 group of donors (19); oxidoreductase activity, acting on the CH-NH group of donors (26); oxidoreductase activity, acting on NAD(P)H (43); oxidoreductase activity, acting on other nitrogenous compounds as donors (5); oxidoreductase activity, acting on a sulfur group of donors (47); oxidoreductase activity, acting on a heme group of donors (4); oxidoreductase activity, acting on diphenols and related substances as donors (2); oxidoreductase activity, acting on peroxide as acceptor (38); oxidoreductase activity, acting on single donors with incorporation of molecular oxygen (27); oxidoreductase activity, acting on paired donors, with incorporation or reduction of molecular oxygen (270); oxidoreductase activity, acting on superoxide radicals as acceptor (5); oxidoreductase activity, acting on metal ions (15); oxidoreductase activity, acting on CH or CH2 groups (9); oxidoreductase activity, acting on iron-sulfur proteins as donors (2); oxidoreductase activity, acting on the aldehyde or oxo group of donors (31); oxidoreductase activity, acting on phosphorus or arsenic in donors (3); oxidoreductase activity, acting on X-H and Y-H to form an X-Y bond (4); dioxygenase activity (86); transmembrane monodehydroascorbate reductase activity (3)
